cellular response to dsRNA
Canis lupus familiaris, Gene Ontology annotations

Any process that results in a change in state or activity of a cell (in terms of movement, secretion, enzyme production, gene expression, etc.) as a result of a double-stranded RNA stimulus.

Identifier: GO:0071359
Synonyms: cellular response to double-stranded RNA
Parent terms: is a response to dsRNA; is a cellular response to nitrogen compound
Child terms with annotated genes: cellular response to exogenous dsRNA (6)
Aspect: biological process
Evidence codes: IEA electronic annotation

Genes annotated directly (3):
- IFNB1 (interferon beta 1): involved in, IEA
- PDE12 (phosphodiesterase 12): involved in, IEA
- RIOK3 (RIO kinase 3): involved in, IEA

Further genes annotated to more specific terms (6):
CGAS, DHX9, MAVS, OAS1, OAS3, ZCCHC3
